Organism: Homo sapiens
Source: Gene Ontology annotations
Aspect: biological process
Evidence codes: IBA biological aspect of ancestor; IEA electronic annotation; IMP mutant phenotype; ISS sequence or structural similarity

Genes annotated directly (4):
- WRAP53 (WD repeat containing antisense to TP53): involved in, IMP PMID:21072240; IBA
- VRK1 (VRK serine/threonine kinase 1): involved in, IMP PMID:31090908
- USPL1 (ubiquitin specific peptidase like 1): involved in, IMP PMID:22878415; IEA; IBA
- ZPR1 (ZPR1 zinc finger): involved in, ISS; IEA

GO term: Cajal body organization
A process that is carried out at the cellular level which results in the assembly, arrangement of constituent parts, or disassembly of Cajal bodies, nuclear bodies that appear ultrastructurally as a tangle of coiled, electron-dense threads roughly 0.5 micrometers in diameter and are enriched in ribonucleoproteins, and certain general RNA polymerase II transcription factors.
Identifier: GO:0030576
Synonyms: Cajal body organisation
Parent terms: is a nuclear body organization
